GO term: regulation of exocytosis
Species: Xenopus laevis
Database: Gene Ontology annotations
Description: Any process that modulates the frequency, rate or extent of exocytosis.
Identifier: GO:0017157
Parent terms: is a regulation of vesicle-mediated transport; is a regulation of secretion by cell
Regulates: regulates exocytosis
Child terms with annotated genes: negative regulation of exocytosis (2); positive regulation of exocytosis (3); regulation of regulated secretory pathway (7); regulation of exosomal secretion (1)
Aspect: biological process
Evidence codes: IEA electronic annotation

Genes annotated directly (2):
- rab3d.L (RAB3D, member RAS oncogene family L homeolog): acts upstream of or within, IEA
- rab3d.S (RAB3D, member RAS oncogene family S homeolog): acts upstream of or within, IEA

Further genes annotated to more specific terms (8):
- atp13a2.L (ATPase cation transporting 13A2 L homeolog)
- fmr1.L (fragile X messenger ribonucleoprotein 1 L homeolog)
- fmr1.S (fragile X messenger ribonucleoprotein 1 S homeolog)
- scamp5.2.L (secretory carrier membrane protein 5 gene 2 L homeolog)
- scamp5.2.S (secretory carrier membrane protein 5 gene 2 S homeolog)
- stxbp1.L (syntaxin binding protein 1 L homeolog)
- stxbp1.S (syntaxin binding protein 1 S homeolog)
- syt7.L (synaptotagmin 7 L homeolog)
